Organism: Homo sapiens
Source: Enrichr library DepMap WG CRISPR Screens Sanger CellLines 2019
Set type: genes whose CRISPR knockout reduces the fitness of a cancer cell line
Resource: https://depmap.org/

Genes (730):
PTCD3, ZCCHC7, CNOT2, UROD, NDUFA8, DHPS, USP7, ING3, CEACAM6, CENATAC, LCE2B, USP36, UBE2H, KRTAP9-6, MTX2, SETD2, NAF1, CAMLG, KRT86, VPS13D, PPAN-P2RY11, H3C4, HIRA, MTHFD1, MYH9,
NAA38, CCDC144NL, MRPL51, APC, TRIM61, TMEM11, PITPNB, ATP5PO, EIF4H, ASH2L, INTS14, ADAT3, GEMIN2, EIF3L, ATP2B1, SLC13A2, SOX9, DNAJC11, FMC1-LUC7L2, NDUFC2, SART1, IGF1R, CXADR, SCAP, ZNF681,
NDUFA3, H2AC12, CEP350, RGPD1, GLE1, RRAGA, TIMM22, ITIH3, H3C15, PTPA, NDUFA13, RTEL1, PHF20, ADH5, MBTD1, LLPH, CABIN1, CDK5, PPP4R2, PTMS, TUBD1, ZNF519, MBD3, UTP23, FECH,
LCE5A, CAD, DIDO1, GPHRA, ATAD2, BRD8, MTO1, MOCS3, MIS18BP1, MCTS1, PLAC9, PELO, TSC22D2, LIAS, SLC12A7, LIMS1, UBE2S, DOHH, COX5B, WDR74, SMG7, EIF4G2, NAA35, MRPS17, GET3,
DET1, NDUFB4, ACACA, FARS2, QRSL1, TEFM, PYURF, MAGEA2, AK2, IGLON5, LYRM7, NUDCD3, EEF1G, PTBP1, EPCAM, ACAP2, LIG3, RPRD2, THG1L, KRT8, SUCLA2, YY1, MECOM, PKN2, MRPL55,
SLC2A1, TBCE, RNASEK, STXBP3, DHX30, FCGR1A, ID2, PFAS, MRPL43, ATP5F1B, INTS10, MRPL58, MRPL37, VPS16, SAFB, CADM4, MT1H, MAEA, ELP6, TLN1, MBTPS1, HSPA13, ZNHIT6, GTF3C3, MLST8,
IRAK4, PCYOX1L, PAXBP1, IMPDH2, ZBTB7A, MRPL10, SRSF6, ZNF559, MICOS10, FIBCD1, HEATR3, MRPL44, ISCA1, CCDC86, GSTCD, CDCA2, MRPL21, RAB6A, OSBPL11, TRIB1, WDR48, GATB, AIFM1, RPAIN, PPP2R2A,
HMGB3, DDX3X, CLEC18A, NDUFA9, SNRPC, ATP5MGL, WAC, USE1, OSBP, TADA2B, VHL, CIT, IRS1, MRGBP, CEP192, RNF168, MBTPS2, TMEM126B, NAA25, H2AC7, UFM1, EIF3H, MRPL46, GNG11, FAM50A,
HAP1, E4F1, NBAS, SOD2, TCF7L2, VPS35, PAQR6, NDUFS8, WAPL, CCDC174, DUSP12, NPEPPS, NDUFB7, COXFA4, ITGAV, ITPR2, SEC63, HNRNPA1L2, MED13, NFU1, ESCO2, PDCD2, HNRNPA2B1, MRPS2, SAMD4B,
UBC, TM2D1, WDR46, POTEG, RPN1, NUMA1, RICTOR, NCOA4, FASN, TRAPPC13, WNK1, GAR1, PRKACG, INTS15, DEFB103B, CCDC12, CRIPTO, KRTAP4-7, ADAR, MRPL50, RDM1, NMT1, PRCC, NDUFS5, NFE2L3,
VPS53, CAB39, MED29, DDX11, UFC1, ACTR8, UBA6, MALL, MAGEA12, STX4, BDP1, CPSF4, WDR93, RTCB, ACTR3C, NIPBL, SUMO2, CDK6, KCNJ3, FKBPL, C2orf76, PPP1CA, DNM1L, AP1G1, PAPOLA,
GET1, RMI1, WDR55, SINHCAF, CENPT, IPO7, MYBL2, HCCS, NDUFS1, KRTAP4-6, NISCH, TEX19, COX18, PROCA1, ARPC2, POU2F1, VPS52, AK4, CCAR1, MED24, TBCC, NOP9, TFDP1, RNF207, XCL1,
TBXAS1, OSBPL8, INHBE, HIKESHI, NOP53, MRPL4, RUMY4, CRLS1, MRPL23, SERP1, SLC39A10, CYFIP1, C1D, LRRC71, WDR24, SUPT4H1, ECSIT, ETFRF1, IFNL2, VEZT, TOMM70, BRPF1, TFB2M, HSP90B1, IMMT,
ARHGEF35, OIP5, SYT15, RAB10, PNMA6A, KAT5, CKAP2, MRPS25, TCERG1, SVBP, RGP1, COX6B1, DNMT1, LGALS9C, SNAP23, PPARG, PPP1R15B, GTF2H2, OCIAD1, PPIL1, RTRAF, ZNF501, TAMM41, WDR7, FTSJ3,
ATIC, EIF4G1, EPOP, PCNT, COA3, LGALS9, ARMC10, ATP5F1C, PRP4K, YWHAE, TMEM258, RBSN, NFYA, USP8, PIK3CA, MARS2, CIAO2A, SDHB, VPS54, METAP2, NOL11, TAF1D, PA2G4, COX5A, SCGB1C1,
SURF6, HNF1B, NDUFB8, TOR1AIP2, EIF3K, H2BC21, CELSR2, PDE4DIP, DDX55, MYL12A, HUWE1, NBPF4, OSBPL9, HIGD2A, EIF1AY, NDE1, MED8, ZNF236, H2BC17, LEMD2, GTF3C4, POLR1D, MAD2L1BP, TRIM37, NDUFA11,
H2BC18, STK40, NDC1, TTF1, AGR2, NDUFV1, KRTAP10-4, PTK2, DLST, GPR34, EMC3, KANSL1, LRPPRC, STIL, H2AC20, RGPD2, RAB34, GART, UTP3, CD3D, FNTB, HEMK2, TRMT10C, INTS5, MIS18A,
XRN1, MRPS22, ZC3H11A, NFYB, METTL17, BCS1L, F8A3, MPHOSPH6, ETS2, IL9R, TUBB4B, MRPL53, UFL1, TTC7A, YAP1, H2AC18, ARPC3, FDXR, OSTC, NECTIN4, POLRMT, POLR1E, RBM10, PSG5, YPEL5,
PSG2, DCTN4, EFR3A, MT1A, ARHGEF5, MPPE1, OGDH, BARD1, ARFRP1, MVD, KLF5, COQ2, ISYNA1, CYP27B1, STAG2, ELP5, ELP2, TSEN34, TIMMDC1, NDUFB5, CNOT9, TBX1, TRPM7, VMA12, POTEE,
MRPL41, PRAMEF1, PPP6C, KRTAP19-6, MAGED4, MSTO1, POU5F1, AIRIM, FAM91A1, AARS2, UBA3, CTAG1B, LAMB4, COG3, UPK3BL1, EXOC1, WBP1, PDE12, GOT2, GFER, ISCA2, INTS12, FPGS, PAF1, SFSWAP,
TYMS, MRPL16, NDUFS7, CTNNB1, MAGEA9, COA5, SCYL3, ZRSR2, YME1L1, GPATCH1, DNAJB6, ORC5, PPAT, POLR3D, PNISR, MED26, NHERF4, CCP110, UQCRB, ZMYM2, ZNF468, ST3GAL1, YEATS4, ZNF98, RIMBP3B,
NOTCH2NLA, CYCS, ATP5PF, PRAC1, CHORDC1, RTTN, MRPS16, NDUFC1, ZMYND8, CYC1, ATP5PB, MRGPRX3, TADA3, KRT81, MTIF2, CDH1, MRPS35, HRK, PGAM1, CMC1, WDR59, H3C11, TTC4, ZNF85, NDUFA5,
RPN2, PTDSS1, SPRR2G, BRAT1, CSTF1, MT1B, TIMCC, GZMA, RABIF, MAU2, PFDN5, ACIN1, RBM47, SCG5, UBE2N, TOMM20, GFPT1, METAP1, BMP8B, URM1, RNF40, COP1, RHOA, BPTF, PRPF39,
KRTAP4-8, VRK1, PPP2CA, TSEN2, COX7C, BUD13, RHCE, HPCAL1, CENPH, PPIE, PLG, PRPS1, TAS2R10, MRPL3, SSX5, CCNC, MRPL35, PFN1, ORC3, MPV17L2, ENTREP1, SLC25A5, BAZ1B, MRPL57, ZNF644,
NDUFA6, EIF2B1, COX8A, MED12, PSMC5, DDX60L, GADD45GIP1, HYCC2, MPZL2, HES1, MRPL24, SPMIP10, ACLY, UQCRC2, TCP11X2, MRPS34, MRPL17, MRPS12, CYB5R4, AUP1, STARD7, MCMBP, TIMM29, MRPL38, MRPL14,
EXTL3, ANLN, ITGB5, TUBG2, ZNF486, OXA1L, MRPS18A, ATP5PD, GFM1, KDM5C, MRPL28, TBP, DMRTC1, COX6A1, KRTAP5-5, NDUFS2, MRPL47, YWHAZ, BTF3, EPM2AIP1, ANKHD1-EIF4EBP3, ACO2, NMNAT1, KBTBD2, BRAF,
MRPS28, ZC3H4, NDOR1, ZNF431, GPR20, SLC4A7, ARMC5, HBS1L, DROSHA, DIS3, ARL1, STT3A, ACTR1A, DDA1, MRPS33, ADCY8, UMPS, TELO2, AHCYL1, CKS2, SLC38A2, YARS2, KIF14, ITM2B, C12orf75,
PIAS1, MARK2, MED23, FDPS, COX11, IDI1, TMEM242, MRPS31, CHD4, GPHRB, NAA30, ACTR3, COX6C, NELFA, NASP, PABPC1L2B, CEP97, CHKA, RIC1, CTPS1, MRPL11, ASPM, TIPRL, UQCRC1, TUBA3D,
HNRNPA1, ZNF148, TIGD4, TAFAZZIN, DHODH, TFAM, CHCHD2, RAP1B, TARS2, UQCRQ, SREBF1, SARS2, PLA2G4B, TCAF1, SASS6, ACTB, DRD5, NDUFAF4, EXOC5, GLIPR1, HNRNPM, MTFMT, FOXA2, ALDH9A1, MRPL9,
LSM12, TLK2, ICAM5, MED16, CTU1

Gene set: HT-29v1.1
